Organism: Drosophila melanogaster
Source: Gene Ontology annotations
Aspect: biological process
Evidence codes: IEA electronic annotation; IMP mutant phenotype

Genes annotated directly (13):
- Tl (Toll): involved in, IMP PMID:29514084
- tor (torso): involved in, IMP PMID:23959885
- RASSF8 (Ras association domain family member 8): involved in, IMP PMID:19931458
- Pten (Phosphatase and tensin homolog): involved in, IMP PMID:12163412
- Sdr (Secreted decoy of InR): involved in, IMP PMID:23307869
- egr (eiger): involved in, IMP (part of cellular response to amino acid starvation) PMID:27076079
- Rabex-5 (Rabaptin-5-associated exchange factor for Rab5): involved in, IMP PMID:20655224
- foxo (forkhead box, sub-group O): acts upstream of, IMP PMID:12844367; IMP PMID:25421296 | involved in, IEA
- Tace (tace): involved in, IMP (part of cellular response to amino acid starvation) PMID:27076079
- Ac76E (Adenylyl cyclase 76E): involved in, IMP PMID:19651894
- gt (giant): involved in, IMP PMID:19778508
- fkh (fork head): involved in, IMP PMID:21217822
- sav (salvador): involved in, IMP PMID:17174922

GO term: negative regulation of multicellular organism growth
Any process that stops, prevents, or reduces the frequency, rate or extent of growth of an organism to reach its usual body size.
Identifier: GO:0040015
Synonyms: negative regulation of body growth; negative regulation of body size
Parent terms: is a regulation of multicellular organism growth; is a negative regulation of developmental growth; is a negative regulation of multicellular organismal process
Regulates: negatively regulates multicellular organism growth
